Organism: Homo sapiens
Source: miEAA, GO Annotations indirect mature

microRNAs (160):
hsa-let-7a-5p, hsa-let-7b-5p, hsa-let-7f-5p, hsa-miR-106b-5p, hsa-miR-1184, hsa-miR-1205, hsa-miR-124-3p, hsa-miR-1273h-5p, hsa-miR-1288-5p, hsa-miR-1301-3p, hsa-miR-140-3p, hsa-miR-149-3p, hsa-miR-17-3p, hsa-miR-17-5p, hsa-miR-1827, hsa-miR-183-5p, hsa-miR-186-5p, hsa-miR-1910-3p, hsa-miR-192-5p, hsa-miR-193b-3p, hsa-miR-20a-5p, hsa-miR-20b-5p, hsa-miR-214-3p, hsa-miR-215-5p, hsa-miR-219a-1-3p,
hsa-miR-219a-2-3p, hsa-miR-219b-3p, hsa-miR-302f, hsa-miR-3064-3p, hsa-miR-30a-5p, hsa-miR-30b-3p, hsa-miR-30b-5p, hsa-miR-30c-1-3p, hsa-miR-30c-2-3p, hsa-miR-30c-5p, hsa-miR-30d-5p, hsa-miR-30e-5p, hsa-miR-3122, hsa-miR-3123, hsa-miR-3125, hsa-miR-3158-5p, hsa-miR-3170, hsa-miR-324-3p, hsa-miR-324-5p, hsa-miR-329-3p, hsa-miR-342-3p, hsa-miR-342-5p, hsa-miR-3613-3p, hsa-miR-3614-5p, hsa-miR-3617-3p,
hsa-miR-3619-5p, hsa-miR-362-3p, hsa-miR-3620-3p, hsa-miR-3689a-3p, hsa-miR-3689b-3p, hsa-miR-3689c, hsa-miR-3689d, hsa-miR-377-3p, hsa-miR-3913-5p, hsa-miR-3916, hsa-miR-3929, hsa-miR-4259, hsa-miR-4291, hsa-miR-4303, hsa-miR-4308, hsa-miR-4330, hsa-miR-4425, hsa-miR-4433a-3p, hsa-miR-4452, hsa-miR-4457, hsa-miR-4474-3p, hsa-miR-4478, hsa-miR-449b-3p, hsa-miR-450a-1-3p, hsa-miR-450b-3p,
hsa-miR-4514, hsa-miR-452-5p, hsa-miR-4649-3p, hsa-miR-4651, hsa-miR-4664-5p, hsa-miR-4668-5p, hsa-miR-4676-3p, hsa-miR-4682, hsa-miR-4692, hsa-miR-4699-3p, hsa-miR-4710, hsa-miR-4713-3p, hsa-miR-4722-5p, hsa-miR-4728-5p, hsa-miR-4731-3p, hsa-miR-4764-5p, hsa-miR-4768-3p, hsa-miR-4786-5p, hsa-miR-4801, hsa-miR-484, hsa-miR-485-3p, hsa-miR-485-5p, hsa-miR-493-3p, hsa-miR-504-5p, hsa-miR-5047,
hsa-miR-5089-5p, hsa-miR-513c-5p, hsa-miR-514b-5p, hsa-miR-519d-3p, hsa-miR-539-3p, hsa-miR-5571-5p, hsa-miR-5572, hsa-miR-5681a, hsa-miR-571, hsa-miR-597-3p, hsa-miR-601, hsa-miR-604, hsa-miR-608, hsa-miR-615-3p, hsa-miR-638, hsa-miR-645, hsa-miR-647, hsa-miR-6500-3p, hsa-miR-6511a-5p, hsa-miR-6513-5p, hsa-miR-665, hsa-miR-6728-5p, hsa-miR-6737-5p, hsa-miR-6747-5p, hsa-miR-6750-3p,
hsa-miR-6757-5p, hsa-miR-6762-3p, hsa-miR-6779-5p, hsa-miR-6780a-5p, hsa-miR-6785-5p, hsa-miR-6788-5p, hsa-miR-6799-5p, hsa-miR-6804-5p, hsa-miR-6808-5p, hsa-miR-6812-5p, hsa-miR-6819-5p, hsa-miR-6840-3p, hsa-miR-6851-5p, hsa-miR-6855-5p, hsa-miR-6859-5p, hsa-miR-6883-5p, hsa-miR-6884-5p, hsa-miR-6893-5p, hsa-miR-7-5p, hsa-miR-7106-5p, hsa-miR-7156-3p, hsa-miR-7160-5p, hsa-miR-761, hsa-miR-769-3p, hsa-miR-7854-3p,
hsa-miR-8078, hsa-miR-8485, hsa-miR-887-5p, hsa-miR-892c-3p, hsa-miR-922, hsa-miR-92a-1-5p, hsa-miR-92a-3p, hsa-miR-93-3p, hsa-miR-93-5p, hsa-miR-940

microRNA set: COPI coating of Golgi vesicle (GO:0048205)
